RNA (guanine-N7)-methylation
Sus scrofa, Gene Ontology annotations

The addition of a methyl group to the N7 atom in the base portion of a guanine nucleotide residue in an RNA molecule.

Identifier: GO:0036265
Parent terms: is a RNA methylation
Child terms with annotated genes: rRNA (guanine-N7)-methylation (2); tRNA (guanine-N7)-methylation (2); RNA 5'-cap (guanine-N7)-methylation (2)
Aspect: biological process
Evidence codes: IBA biological aspect of ancestor; IEA electronic annotation

Genes annotated directly (2):
- METTL1 (methyltransferase 1, tRNA methylguanosine): involved in, IBA; IEA
- WDR4 (WD repeat domain 4): involved in, IEA

Further genes annotated to more specific terms (4):
- BUD23 (BUD23 rRNA methyltransferase and ribosome maturation factor)
- TRMT112 (tRNA methyltransferase activator subunit 11-2)
- RAMAC (RNA guanine-7 methyltransferase activating subunit)
- RNMT (RNA guanine-7 methyltransferase)
